Disease: Increased serum pyruvate
Species: Homo sapiens
Database: DisGeNET, all sources
UMLS: C1849488
Class: Finding

Score 0.1 to 0.3 (45):
ACAT2, BCS1L, LDHA, MT-ND1, MT-ND2, MT-ND3, MT-TF, MT-TI, MT-TK, MT-TL1, MT-TP, NDUFA1, NDUFA6, NDUFB3, NDUFB9, NDUFB10, NDUFS1, NDUFS2, NDUFS3, NDUFV1, NDUFS4, NDUFS6, NDUFS8, NDUFV2, PC,
POLG, UQCRC2, PDHX, AIFM1, NDUFAF3, NDUFAF4, PNPLA8, NDUFAF1, TIMMDC1, MPC1, NDUFB11, FOXRED1, TMEM126B, TWNK, NDUFAF5, NUBPL, NDUFAF2, NDUFA11, NDUFS7, LIPT2
